# RNA catabolic process

Organism: Mus musculus
Source: Gene Ontology annotations
Aspect: biological process
Evidence codes: IBA biological aspect of ancestor; IDA direct assay; IEA electronic annotation; IMP mutant phenotype; ISO sequence orthology; ISS sequence or structural similarity

The chemical reactions and pathways resulting in the breakdown of RNA, ribonucleic acid, one of the two main type of nucleic acid, consisting of a long, unbranched macromolecule formed from ribonucleotides joined in 3',5'-phosphodiester linkage.

Genes annotated directly (15):
- Dbr1 (debranching RNA lariats 1): involved in, IBA
- Rnaseh2b (ribonuclease H2, subunit B): involved in, ISS; IBA; IEA; ISO
- Rnaseh2a (ribonuclease H2, large subunit): involved in, ISS; IEA; ISO
- Isg20 (interferon-stimulated protein): involved in, IBA; ISO
- Rnaset2a (ribonuclease T2A): involved in, IBA; IEA; ISO
- Mtrex (Mtr4 exosome RNA helicase): involved in, IEA; ISS; IBA; ISO
- Supv3l1 (suppressor of var1, 3-like 1 (S. cerevisiae)): involved in, ISS; IEA; ISO
- Pnpt1 (polyribonucleotide nucleotidyltransferase 1): involved in, ISS; IEA; ISO
- Oas2 (2'-5' oligoadenylate synthetase 2): acts upstream of or within, IDA PMID:15865429
- Rnaseh2c (ribonuclease H2, subunit C): involved in, IEA; ISS; IBA; ISO
- Sidt2 (SID1 transmembrane family, member 2): involved in, IDA PMID:27046251; IDA PMID:28724756
- Ang4 (angiogenin, ribonuclease A family, member 4): involved in, IMP PMID:17279775
- Rnaset2b (ribonuclease T2B): involved in, IBA; IEA; ISO
- Exosc5 (exosome component 5): acts upstream of or within, IMP PMID:21670248 | involved in, IEA; ISO
- Secisbp2 (SECIS binding protein 2): acts upstream of or within, IMP PMID:27956496

Genes annotated directly: involved in, IEA (4):
Parn, Skic2, Skic3, Tent4a

Genes annotated directly: involved in, IEA; ISO (12):
Dis3, Dis3l, Exosc1, Exosc10, Exosc2, Exosc3, Exosc4, Exosc6, Exosc7, Exosc8, Exosc9, Ncbp1

Further genes annotated to more specific terms (175):
Ints4 Zfp36l1 Magoh Mettl3 Elob Edc4 Thrap3 Angel1 Cnot9 Cnot10 Cdk7 Nsun4 Ints7 Zc3h12d Tut1 Ctif Ints12 Lsm4 Ncbp2 Patl2 Smg7 Rnaseh1 Smg6 Rc3h1 Pabpn1
Pelo Pan3 Angel2 Bicc1 Ints10 Zc3h12a Lsm6 Lin28a Hspa1a Rc3h2 Lsm1 Dna2 Upf1 C1qbp Slfn9 Mrto4 Samd4 Ints9 Upf3a Cnot8 Dcp1b Nudt16l2 Gtpbp2 Eif4a3 Khsrp
Skic8 Lsm7 Dcp2 Rnps1 Cnot7 Mir144 Zfp36 Armc5 Zc3h4 Trnt1 Noct Xrn2 Cul3 Ints2 Nudt16 Dis3l2 Fmr1 Rnf10 Pde6c Ago1 Hbs1l Slfn8 Tent2 Ago4 Hnrnpm
Rbx1 Cnot2 Fen1 Edc3 Mettl16 Samd4b Rbm8a Cnot1 Elobl N4bp2 Ssb Tut4 Zfp36l2 Wdr82 Mirlet7c-1 Mtdh Ppp2r1a Riok3 Zcchc7 Nudt12 Ints14 Pde12 Tesk1 Smg1 Csde1
Zpr1 Mlh1 Pan2 Pym1 Eif4a3l1 Dxo Eif4a3l2 Slfn1 Upf3b Zhx2 Cnot6l Tent4b Cnot3 Epha4 Tut7 Xrn1 Hspa1b Nbdy Dcp1a Mir451b Slfn2 Cnot4 Rida Zswim8 Lsm14b
Ern2 Smg8 Ddx5 Patl1 Cnot6 Gtpbp1 Ppp2ca Eloc Smg9 Zfp36l3 Dhx34 Ints11 Nbas Pnldc1 Atm Myef2 Caprin1 Lsm2 Pnrc1 Pnrc2 Ints13 Mex3d Ints1 Eif3e Lsm5
Mirlet7b Pop1 Ints5 Dcps Mir451a Smg5 Snd1 Mirlet7c-2 Rexo2 Magohb Ints15 Nanos2 Ythdf2 Ints8 Ints3 Pabpn1l Trir Rbm7 Lin28b Upf2 Ints6 Ago3 Swt1 Mtpap Slfn14

Identifier: GO:0006401
Synonyms: RNA breakdown; RNA catabolism; RNA degradation
Parent terms: is a RNA metabolic process; is a nucleic acid catabolic process
Child terms with annotated genes: RNA fragment catabolic process (1); mitochondrial RNA catabolic process (6); mRNA catabolic process (145); miRNA catabolic process (13); rRNA catabolic process (18); snRNA catabolic process (3); sno(s)RNA catabolic process (4); tRNA decay (11); DNA replication, removal of RNA primer (3); polyadenylation-dependent RNA catabolic process (2); RNA surveillance (46); CUT catabolic process (5); lncRNA catabolic process (2); pre-mRNA catabolic process (1)
